# negative regulation of intrinsic apoptotic signaling pathway in response to hydrogen peroxide

Organism: Gallus gallus
Source: Gene Ontology annotations
Aspect: biological process
Evidence codes: IEA electronic annotation

Any process that stops, prevents or reduces the frequency, rate or extent of intrinsic apoptotic signaling pathway in response to hydrogen peroxide.

Genes annotated directly (3):
- PINK1 (PTEN induced putative kinase 1): involved in, IEA
- RACK1 (receptor for activated C kinase 1): involved in, IEA
- PARK7 (Parkinsonism associated deglycase): involved in, IEA

Identifier: GO:1903751
Synonyms: down regulation of hydrogen peroxide-induced intrinsic apoptotic signaling pathway; down regulation of intrinsic apoptotic signaling pathway in response to H2O2; down regulation of intrinsic apoptotic signaling pathway in response to hydrogen peroxide; down-regulation of hydrogen peroxide-induced intrinsic apoptotic signaling pathway; down-regulation of intrinsic apoptotic signaling pathway in response to H2O2; down-regulation of intrinsic apoptotic signaling pathway in response to hydrogen peroxide
Parent terms: is a negative regulation of hydrogen peroxide-mediated programmed cell death; is a negative regulation of oxidative stress-induced intrinsic apoptotic signaling pathway; is a regulation of intrinsic apoptotic signaling pathway in response to hydrogen peroxide
Regulates: negatively regulates intrinsic apoptotic signaling pathway in response to hydrogen peroxide
Child terms with annotated genes: negative regulation of hydrogen peroxide-induced neuron intrinsic apoptotic signaling pathway (2)
